Organism: Homo sapiens
Source: Harmonizome dataset PFOCR Pathway Figure Associations 2024
Set type: pathway
Association: protein-pathway associations extracted from figures in published literature
Measurement: association by literature curation

Genes (7):
- IRF9 (interferon regulatory factor 9)
- STAT2 (signal transducer and activator of transcription 2)
- IRF1 (interferon regulatory factor 1)
- IFNAR1 (interferon alpha and beta receptor subunit 1)
- TAP1 (transporter 1, ATP binding cassette subfamily B member)
- IFNAR2 (interferon alpha and beta receptor subunit 2)
- STAT1 (signal transducer and activator of transcription 1)

Gene list: PMC2720726__F1
IFNB activated pathway (Pathway Figure Optical Character Recognition, )
Study: PMC2720726
Link: https://pfocr.wikipathways.org/figures/PMC2720726__F1.html
